PMC9473489-CTM2-12-e990-s010.xlsx-five Down DEGs list-Unnamed 1
Homo sapiens, Enrichr library Rummagene signatures

Study: PMC9473489
Set type: gene sets mined from supplementary tables of open-access papers
Resource: https://rummagene.com/

Labelled down (160):
A2M, ABCD2, ACSBG2, ACSL6, ADAM23, ADAMTS6, AFDN, ALDH5A1, ANGPT1, ANKAR, AQP1, ARFGEF3, ARL10, ARL6, ASCL5, ATP1B1, BUB1, CA2, CABP5, CACNA1H, CCDC152, CD200R1, CD200R1L, CD28, CDCA7L,
CDK1, CDYL2, CENPF, CEP41, CFAP44, CHRNB2, CLIC6, COL17A1, CORIN, CRISP3, CRTAM, CTSG, CYP2B6, DAB2IP, DEFA5, DENND2C, DEPDC1, DEPDC1B, DLK2, DNAJC6, DNASE1L3, DOCK3, DYNLT5, DZIP3, EML5,
EPHA4, EPS8, EVPL, FAM171A1, FAM184A, FBXL22, FERMT1, FGFR2, FNDC8, FOSB, GCNT4, GP5, GPNMB, GPR157, GPRC5B, GSTM2, H2AC21, HBE1, HPCAL4, HTR2B, HYAL3, ICA1, IGFBP2, IKZF2, INPP4B,
IRS1, ITGA6, ITPKA, KNL1, LGSN, LMO7, LRATD2, LRP6, LRRN3, MAP2, ME3, MMP1, MMP8, MS4A3, MYB, MYBPC2, NAV2, NBEA, NELL2, NIPAL1, NOG, NPAS2, NPHP3, NT5E, NUF2,
NUP210L, OLR1, ORC1, P2RX6, PATJ, PDGFB, PGAP1, PIMREG, PIWIL4, PLEKHH2, PLS1, PMFBP1, POLE2, PRICKLE2, PROM1, PRSS57, PTX3, RAD51AP1, RASGRF2, RAVER2, RBM11, RCAN3, RGCC, RHOV, RIC3,
ROBO1, RPS6KL1, S100B, SH3RF1, SKA1, SLC14A1, SLC35E2A, SLC35E2B, SLC4A10, SLC9A5, SMC2, SYDE2, TBC1D4, TEC, THNSL1, TIPIN, TLCD4, TMEM220, TMEM52B, TMOD1, TOP2A, TPX2, TRIP13, TUSC3, TXLNB,
UGT2A3, URB1, USP44, USP53, VWA5A, WDR76, WNT4, WWC1, ZC3H12C, ZNF551
